# visceral tracheal branch primordium

Organism: Drosophila melanogaster
Source: Alliance of Genome Resources curated wild-type expression

Tracheal primordium that develops into the embryonic/larval visceral branch. It branches anteriorly from the dorsal portion of the transverse connective primordium during stage 12, coursing anteriorly and inwardly towards the gut.

Genes expressed here (12):
- aft (adrift): (embryonic stage 12, in situ reporter) PMID:10068643; (embryonic stage 13, in situ reporter) PMID:10068643
- CG11905 (uncharacterized protein): (embryonic stage 11, RNA in situ); (embryonic stage 12, RNA in situ)
- CG16786 (uncharacterized protein): (embryonic stage 12, RNA in situ); (embryonic stage 11, RNA in situ)
- CG16959 (uncharacterized protein): (embryonic stage 12, RNA in situ); (embryonic stage 11, RNA in situ)
- CG31523 (uncharacterized protein): (embryonic stage 12, RNA in situ); (embryonic stage 11, RNA in situ)
- CG3777 (uncharacterized protein): (embryonic stage 12, RNA in situ); (embryonic stage 11, RNA in situ)
- CG6847 (uncharacterized protein): (embryonic stage 11, RNA in situ); (embryonic stage 12, RNA in situ)
- Cht10 (Chitinase 10): (embryonic stage 11, RNA in situ); (embryonic stage 12, RNA in situ)
- fj (four-jointed): (embryonic stage 11, RNA in situ); (embryonic stage 12, RNA in situ)
- kni (knirps): (embryonic stage 12, RNA in situ); (embryonic stage 11, RNA in situ)
- obst-A (obstructor-A): (embryonic stage 12, RNA in situ); (embryonic stage 11, RNA in situ)
- sn (singed): (embryonic stage 11, RNA in situ); (embryonic stage 12, RNA in situ)

Identifier: FBbt:00017003
Synonyms: embryonic visceral branch; P1 VisTra; visceral branch specific anlage
Parent terms: is a tracheal branch primordium; is a primary segmental tracheal branch primordium; part of tracheal pit
